Organism: Homo sapiens
Source: Harmonizome dataset HMDB Metabolites of Enzymes
Set type: metabolite
Association: protein-metabolite associations by manual literature curation
Measurement: association by literature curation

Genes (34):
- APOA1 (apolipoprotein A1)
- APOA4 (apolipoprotein A4)
- APOA5 (apolipoprotein A5)
- APOB (apolipoprotein B)
- APOC3 (apolipoprotein C3)
- APOE (apolipoprotein E)
- CD36 (CD36 molecule (CD36 blood group))
- CEL (carboxyl ester lipase)
- CES1 (carboxylesterase 1)
- CETP (cholesteryl ester transfer protein)
- CPT1A (carnitine palmitoyltransferase 1A)
- CPT1B (carnitine palmitoyltransferase 1B)
- CPT2 (carnitine palmitoyltransferase 2)
- DGAT1 (diacylglycerol O-acyltransferase 1)
- DGAT2 (diacylglycerol O-acyltransferase 2)
- LIPA (lipase A, lysosomal acid type)
- LIPC (lipase C, hepatic type)
- LIPE (lipase E, hormone sensitive type)
- LIPF (lipase F, gastric type)
- LIPG (lipase G, endothelial type)
- LPL (lipoprotein lipase)
- MGLL (monoglyceride lipase)
- MOGAT1 (monoacylglycerol O-acyltransferase 1)
- MOGAT2 (monoacylglycerol O-acyltransferase 2)
- MOGAT3 (monoacylglycerol O-acyltransferase 3)
- MTTP (microsomal triglyceride transfer protein)
- P4HB (prolyl 4-hydroxylase subunit beta)
- PLB1 (phospholipase B1)
- PNLIP (pancreatic lipase)
- PNLIPRP1 (pancreatic lipase related protein 1)
- PNLIPRP2 (pancreatic lipase related protein 2 (gene/pseudogene))
- PNPLA3 (patatin like domain 3, 1-acylglycerol-3-phosphate O-acyltransferase)
- PNPLA4 (patatin like domain 4, phospholipase and triacylglycerol lipase)
- SLC27A1 (solute carrier family 27 member 1)

Gene set: TG(18:2(9Z,12Z)/16:1(9Z)/18:4(6Z,9Z,12Z,15Z))
Link: http://www.hmdb.ca/metabolites/HMDB52525
